Organism: Homo sapiens
Source: Enrichr library PheWeb 2019
Set type: genes mapped to variants associated with a trait
Resource: http://pheweb.sph.umich.edu/

Genes (19):
- ADAM12 (ADAM metallopeptidase domain 12)
- AGPAT5 (1-acylglycerol-3-phosphate O-acyltransferase 5)
- AL390778.1
- ARHGEF7 (Rho guanine nucleotide exchange factor 7)
- BPI (bactericidal permeability increasing protein)
- DCC (DCC netrin 1 receptor)
- DENND11 (DENN domain containing 11)
- DPP10 (dipeptidyl peptidase like 10)
- ECT2L (epithelial cell transforming 2 like)
- EPHA5 (EPH receptor A5)
- HEMK2 (HemK methyltransferase 2, ETF1 glutamine and histone H4 lysine)
- HTR7 (5-hydroxytryptamine receptor 7)
- IPO5 (importin 5)
- KIF20B (kinesin family member 20B)
- PEAR1 (platelet endothelial aggregation receptor 1)
- RBBP6 (RB binding protein 6, ubiquitin ligase)
- SLITRK6 (SLIT and NTRK like family member 6)
- TOX2 (TOX high mobility group box family member 2)
- TYRP1 (tyrosinase related protein 1)

Set: Atopic/contact dermatitis due to other or unspecified
